microRNA set: GTF2A1
Species: Homo sapiens
Database: miEAA, miRTarBase mature

microRNAs (60):
hsa-miR-583, hsa-miR-3189-5p, hsa-miR-4480, hsa-miR-548e-5p, hsa-miR-25-3p, hsa-miR-1277-5p, hsa-miR-299-3p, hsa-miR-26a-5p, hsa-miR-5684, hsa-miR-5692a, hsa-miR-5589-3p, hsa-miR-4776-3p, hsa-miR-6508-5p, hsa-miR-338-5p, hsa-miR-1197, hsa-miR-5692b, hsa-miR-95-5p, hsa-miR-21-5p, hsa-miR-4422, hsa-miR-1297, hsa-miR-92b-3p, hsa-miR-106a-3p, hsa-miR-4662a-5p, hsa-miR-4727-3p, hsa-miR-4758-3p,
hsa-miR-517-5p, hsa-miR-410-3p, hsa-miR-96-5p, hsa-miR-192-3p, hsa-miR-302f, hsa-miR-424-5p, hsa-miR-4460, hsa-miR-32-5p, hsa-miR-4657, hsa-miR-6758-5p, hsa-miR-3658, hsa-miR-3677-5p, hsa-miR-8080, hsa-miR-6856-5p, hsa-miR-4642, hsa-miR-26b-5p, hsa-miR-6507-5p, hsa-miR-8067, hsa-miR-659-3p, hsa-miR-1276, hsa-miR-5011-5p, hsa-miR-363-3p, hsa-miR-367-3p, hsa-miR-5680, hsa-miR-663b,
hsa-miR-5697, hsa-miR-5692c, hsa-miR-5699-5p, hsa-miR-92a-1-5p, hsa-miR-4491, hsa-miR-92a-3p, hsa-miR-6715b-3p, hsa-miR-5002-5p, hsa-miR-4311, hsa-miR-4465
